GO term: methylglyoxal catabolic process
Species: Canis lupus familiaris
Database: Gene Ontology annotations
Description: The chemical reactions and pathways resulting in the breakdown of methylglyoxal, CH3-CO-CHO, the aldehyde of pyruvic acid.
Identifier: GO:0051596
Synonyms: methylglyoxal breakdown; methylglyoxal catabolism; methylglyoxal degradation
Parent terms: is a methylglyoxal metabolic process; is a ketone catabolic process; is a aldehyde catabolic process; is a cellular detoxification of methylglyoxal
Aspect: biological process
Evidence codes: IEA electronic annotation

Genes annotated directly: involved in, IEA (4):
- HAGH (hydroxyacylglutathione hydrolase)
- GATD1 (glutamine amidotransferase class 1 domain containing 1)
- HAGHL (hydroxyacylglutathione hydrolase like)
- PNKD (PNKD metallo-beta-lactamase domain containing)
